TBX21 (Homo sapiens): relations recorded in curated interaction databases

TBX21 interacts with CREBBP (IntAct/DIP/BioGRID) [PMID 17075044]; EP300 (IntAct/DIP/BioGRID) [PMID 17075044]; EXOC5 (IntAct/BioGRID) [PMID 21988832]; GATA3 (IntAct/DIP/BioGRID) [PMID 17075044]; HOXC11 (IntAct/BioGRID) [PMID 20211142]; SP1 (IntAct/DIP/BioGRID) [PMID 17075044]; TBX5 (BioGRID) [PMID 35182466]; UBC (BioGRID) [PMID 24845384]; USP10 (BioGRID) [PMID 24845384]; ZNF490 (IntAct/BioGRID) [PMID 20211142].